Organism: Mus musculus
Source: miEAA, GO Annotations indirect mature

microRNAs (6):
mmu-miR-763, mmu-miR-9-5p, mmu-miR-129-5p, mmu-miR-5101, mmu-miR-124-3p, mmu-miR-3065-5p

microRNA set: positive regulation of chromosome segregation (GO:0051984)
